mannose metabolic process
Candida parapsilosis CDC317, Gene Ontology annotations

The chemical reactions and pathways involving mannose, the aldohexose manno-hexose, the C-2 epimer of glucose. The D-(+)-form is widely distributed in mannans and hemicelluloses and is of major importance in the core oligosaccharide of N-linked oligosaccharides of glycoproteins.

Identifier: GO:0006013
Synonyms: mannose metabolism
Parent terms: is a hexose metabolic process
Child terms with annotated genes: mannose biosynthetic process (2)
Aspect: biological process
Evidence codes: IEA electronic annotation

Genes annotated directly (1):
- AMS1 (alpha-mannosidase): acts upstream of or within, IEA

Further genes annotated to more specific terms (2):
- PMR1 (Ca(2+)/Mn(2+)-transporting P-type ATPase)
- VAN1 (Van1p)
